PRRG4 (Homo sapiens): relations recorded in MSigDB transcription factor motif sets

PRRG4 has its expression controlled by HMGA1; IL10; JUN; MEIS1; MYB; NR3C1; PAX2; PBX1; RUNX1; RUNX2; RXRB; STAT6; TEAD1; TGIF1.